# 16160012-Table1

Organism: Homo sapiens
Source: Harmonizome dataset GeneSigDB Published Gene Signatures
Set type: PubMedID
Association: gene-PubMedID associations by PubMedID of publication reporting gene signature
Measurement: association by data aggregation

Genes (69):
- ITFG2 (integrin alpha FG-GAP repeat containing 2)
- GRIN1 (glutamate ionotropic receptor NMDA type subunit 1)
- SLC2A1 (solute carrier family 2 member 1)
- ADGRG1 (adhesion G protein-coupled receptor G1)
- ATM (ATM serine/threonine kinase)
- N4BP2L2 (NEDD4 binding protein 2 like 2)
- MYBL1 (MYB proto-oncogene like 1)
- KLRB1 (killer cell lectin like receptor B1)
- ANXA11 (annexin A11)
- FGR (FGR proto-oncogene, Src family tyrosine kinase)
- PBX3 (PBX homeobox 3)
- STK39 (serine/threonine kinase 39)
- VCAN (versican)
- GAB1 (GRB2 associated binding protein 1)
- CTNND1 (catenin delta 1)
- TCF20 (transcription factor 20)
- SFI1 (SFI1 centrin binding protein)
- BAIAP2 (BAR/IMD domain containing adaptor protein 2)
- TRBC2 (T cell receptor beta constant 2)
- EPM2AIP1 (EPM2A interacting protein 1)
- PDE9A (phosphodiesterase 9A)
- TTN (titin)
- CRADD (CARD and death domain containing adaptor protein)
- OR5I1 (olfactory receptor family 5 subfamily I member 1)
- PCSK7 (proprotein convertase subtilisin/kexin type 7)
- SEMA6A (semaphorin 6A)
- PI4KAP2 (phosphatidylinositol 4-kinase alpha pseudogene 2)
- XPC (XPC complex subunit, DNA damage recognition and repair factor)
- E2F4 (E2F transcription factor 4)
- ITGA5 (integrin subunit alpha 5)
- LAT (linker for activation of T cells)
- AGPS (alkylglycerone phosphate synthase)
- IL27RA (interleukin 27 receptor subunit alpha)
- CASP10 (caspase 10)
- RETREG3 (reticulophagy regulator family member 3)
- SOCS1 (suppressor of cytokine signaling 1)
- TNFRSF1B (TNF receptor superfamily member 1B)
- COA1 (cytochrome c oxidase assembly factor 1)
- SPINK1 (serine peptidase inhibitor Kazal type 1)
- CD200 (CD200 molecule)
- ACVR2A (activin A receptor type 2A)
- TP53BP1 (tumor protein p53 binding protein 1)
- CKMT2 (creatine kinase, mitochondrial 2)
- HPN (hepsin)
- SF3B3 (splicing factor 3b subunit 3)
- AIP (AHR interacting HSP90 co-chaperone)
- PTPN18 (protein tyrosine phosphatase non-receptor type 18)
- IFT20 (intraflagellar transport 20)
- LCK (LCK proto-oncogene, Src family tyrosine kinase)
- JCHAIN (joining chain of multimeric IgA and IgM)
- AP3D1 (adaptor related protein complex 3 subunit delta 1)
- CNOT8 (CCR4-NOT transcription complex subunit 8)
- CDK9 (cyclin dependent kinase 9)
- BRF1 (BRF1 general transcription factor IIIB subunit)
- CCN2 (cellular communication network factor 2)
- TRIP6 (thyroid hormone receptor interactor 6)
- ZAP70 (zeta chain of T cell receptor associated protein kinase 70)
- IL32 (interleukin 32)
- ACOT8 (acyl-CoA thioesterase 8)
- HMGXB3 (HMG-box containing 3)
- RRAD (RRAD, Ras related glycolysis inhibitor and calcium channel regulator)
- CNOT9 (CCR4-NOT transcription complex subunit 9)
- BBC3 (BCL2 binding component 3)
- PHC2 (polyhomeotic homolog 2)
- HPS1 (HPS1 biogenesis of lysosomal organelles complex 3 subunit 1)
- LRRC15 (leucine rich repeat containing 15)
- CASP8 (caspase 8)
- CTSW (cathepsin W)
- DGKA (diacylglycerol kinase alpha)

Study: PMID:16160012
Link: http://genesigdb.org/genesigdb/signaturedetail.jsp?signatureId=16160012-Table1
